Disease: muscular dystrophy-dystroglycanopathy type B4
Species: Xenopus tropicalis
Database: Alliance of Genome Resources disease annotations
Description: A muscular dystrophy-dystroglycanopathy type B characterized by muscular dystropy resulting from impaired glycosylation of dystroglycan in the absence of intellectual impairment that has material basis in homozygous or compound heterozygous mutation in the FKTN gene on chromosome 9q31.2.
Identifier: DOID:0112379
Synonyms: congenital muscular dystrophy-dystroglycanopathy without impaired intellectual development, type B4; congenital muscular dystrophy, FKTN-related; MDDGB4; MUSCULAR DYSTROPHY-DYSTROGLYCANOPATHY (CONGENITAL WITHOUT INTELLECTUAL DISABILITY), TYPE B4; muscular dystrophy-dystroglycanopathy (congenital without mental retardation), type B, 4
Parent terms: is a autosomal recessive disease; is a muscular dystrophy-dystroglycanopathy type B
Evidence codes: IEA electronic annotation

Associated genes (1):
- fktn (fukutin): implicated via orthology, IEA based on FKTN (Hsa)
